phosphatidylethanolamine biosynthetic process
Canis lupus familiaris, Gene Ontology annotations

The chemical reactions and pathways resulting in the formation of phosphatidylethanolamine, any of a class of glycerophospholipids in which a phosphatidyl group is esterified to the hydroxyl group of ethanolamine.

Identifier: GO:0006646
Synonyms: phosphatidylethanolamine anabolism; phosphatidylethanolamine biosynthesis; phosphatidylethanolamine formation; phosphatidylethanolamine synthesis
Parent terms: is a phosphatidylethanolamine metabolic process; is a glycerophospholipid biosynthetic process
Aspect: biological process
Evidence codes: IBA biological aspect of ancestor; IEA electronic annotation

Genes annotated directly (3):
- ALOX15 (arachidonate 15-lipoxygenase): involved in, IEA
- CHKB (choline kinase beta): involved in, IEA
- PCYT2 (phosphate cytidylyltransferase 2, ethanolamine): involved in, IEA; IBA

Genes annotated directly: involved in, IBA; IEA (6):
- CEPT1 (choline/ethanolamine phosphotransferase 1)
- CHKA (choline kinase alpha)
- ETNK1 (ethanolamine kinase 1)
- ETNK2 (ethanolamine kinase 2)
- PISD (phosphatidylserine decarboxylase)
- SELENOI (selenoprotein I)
